Organism: Arabidopsis thaliana
Source: Gene Ontology annotations
Aspect: cellular component
Evidence codes: IBA biological aspect of ancestor

Genes annotated directly: part of, IBA (4):
AT1G10390, AT1G59660, AT1G63540, GLE1

GO term: nuclear pore cytoplasmic filaments
Filamentous extensions on cytoplasmic face of the nuclear pore complex (NPC). In S. cerevisiae, Nup159p, Nup82p, and Nup42p contribute to the cytoplasmic filaments. In vertebrates, Nup358 is a major component.
Identifier: GO:0044614
Synonyms: cytoplasmic fibers of the NPC; cytoplasmic fibers of the nuclear pore complex
Parent terms: is a nuclear protein-containing complex; part of nuclear pore
